GO term: protein-N-terminal asparagine amidohydrolase activity
Species: Bos taurus
Database: Gene Ontology annotations
Description: Catalysis of the reaction: N-terminal L-asparaginyl-[protein] + H+ + H2O = N-terminal L-aspartyl-[protein] + NH4+. This reaction is the deamidation of an N-terminal asparagine residue in a peptide or protein.
Identifier: GO:0008418
Parent terms: is a protein asparagine deamidase activity
Aspect: molecular function
Evidence codes: IEA electronic annotation

Genes annotated directly (2):
- NTAN1 (N-terminal asparagine amidase): enables, IEA
- NTAQ1 (N-terminal glutamine amidase 1): enables, IEA
